Transcription factor: SP6 (Sp6 transcription factor)
Species: Homo sapiens
Database: ChEA3 tissue library, adipose
Content: genes co-expressed with the factor in samples of this tissue

Co-expressed genes (300):
UBE2HP1, TOX4P1, AC012512.1, ENPP7P9, RP11-288G3.3, ABHD17AP4, GLRX3P2, RP5-837J1.1, CTC-329H14.1, SHLD2P2, RP11-608O8.2, KRT8P15, RP11-134E15.2, RP11-889L3.1, RSU1P1, RP11-490H24.5, TMC1, TSSK6, NXF3, TCAP, MOV10L1, CALM2P2, OTOGL, RBBP4P1, WFDC11,
DNAJB5P1, CTSV, CATSPERH, RAG1, SPATA31C1, EPHA1, AC004980.7, ESYT3, RP11-212P7.1, RAC1P2, RP11-411B6.6, RP11-468E2.2, PDZK1IP1, ZNF653, BSN, UBE2Q2P16, SNHG33, BCS1L, NLRP12, MROH8, ACTR5, ZNF689, ZNF14, GCNT2, FAM229B,
KCTD6, TTC13, GRK4, DUSP28, CGAS, ZNF202, RP11-69H7.2, TMEM216, ZNF77, MUTYH, SUPT16HP1, FAM86B3P, C2orf42, CST7, CLK3, ZNF324, LSM5, MANSC1, HEMGN, TMEM130, MED23, IP6K1, ZNF551, HES4, RWDD2A,
FZD3, SLC35D4, FKBP9P1, SPDYE6, POLB, PLA2G4E, CHD7, CTD-3092A11.1, BLOC1S5, DDI2, R3HCC1L, FTH1P2, NDC80, NPIPA7, PHAF1, ANKRD42, DNAJB12, DNAAF10, RALGPS1, DGCR5, HSD3BP5, SYT2, TMC2, VPS37C, SRRD,
RP11-111M22.2, AMIGO1, DNAJB6, PAQR5, TINF2, DNM1P46, ZNF391, ITGA2B, PARP11, UIMC1, COQ7, TBC1D20, FAM220A, ZNF432, SNAPC2, CCN3, L3MBTL3, GLUD2, SLC7A4, IHO1, SIRPB2, PALM2AKAP2, PM20D2, SLC9B2, BYSL,
ZNF234, NEU3, NEDD4L, GPN2, RINT1, H2AC25, LAT, TRAPPC8, HOXB4, ZNF28, ARHGAP11B, ZNF845, ARSK, SLC10A5, UNK, ARHGAP18, VRK2, ABHD11, GATA2, STXBP3, GALNT11, DPP9, ZNF813, GTF2H5, AKIP1,
TBC1D31, RP11-226E21.4, UTP14A, CDKN2AIP, RFLNB, ZNF438, SCHIP1, TLR4, MITD1, INTS5, ACTR8, ANKRD44, ZNF585A, GUSBP1, TTC4, ZNF646, HOXA3, WDR35, TAF11, FNTB, ZNF226, MAPK7, CUL3, CRTC3, MRPL3,
TXNDC16, TRAPPC2, DUSP7, TRPC1, SLITRK2, NAA35, SOS2, DISC1, PACSIN2, BRD7, SLC10A3, DNAJC18, HOXD8, SLC49A4, NBPF12, LSM7, INTS6L, STARD5, CMAS, PCDH19, USP20, DOCK5, ING1, SMIM10L1, LIMD1,
TRADD, RANBP10, MRPS31P5, NT5C3A, MRPL21, CPOX, ZNF248, MIGA2, KMT5A, ST8SIA1, C2orf68, CNDP1, CCDC93, SANBR, STAMBP, RAD51D, H2BC26, NHSL1, GID4, CRLF3, UTP3, SPAG17, COG8, FLVCR1, ATP7A,
CCDC146, MACO1, NR3C2, TTPAL, PCBP3, NSUN4, RMND5B, CD300A, DIPK2A, PEX14, HNRNPLL, PRKRIP1, TERF1, PHLPP2, AOC4P, ZXDC, ARPC5L, BTBD19, DTX1, PLCL2, H3C10, CD38, CDC5L, ZNF8, FER,
SETP5, ZNF654, DEDD, FTSJ1, MAP1S, RPS6KA6, PHF6, DIMT1, FAM199X, OGFOD3, SUDS3, CEP295, REXO1, MNAT1, KCTD2, CPEB2, GPATCH11, TLR3, CDR2, CRYL1, LILRB2, LMBR1, HERC4, ZDHHC16, LTBR,
KNOP1, CH17-385C13.2, MID1, GSK3A, EEF1A1P6, COPS2, H2BC8, RFX7, VTI1A, DUSP5, GRWD1, CDIN1, NOP56, FGD6, MEPCE, TBC1D24, ARPC5, KLLN, L3HYPDH, SIPA1, RP11-331G2.6, ZNF252P, AHI1, COMMD1, BRD8
